thrombophilia due to thrombin defect
Danio rerio, Alliance of Genome Resources disease annotations

A thrombophilia characterized by recurrent thrombophilia that has material basis in heterozygous mutation in F2 on chromosome 11p11.2.

Identifier: DOID:0111907
Synonyms: hyperprothrombinemia; prothrombin G20210a thrombophilia; prothrombin-related thrombophilia; prothrombin thrombophilia; THPH1; thrombophilia due to factor 2 defect
Parent terms: is a autosomal dominant disease; is a thrombophilia
Evidence codes: IEA electronic annotation

Associated genes (5):
- f13a1a.1 (coagulation factor XIII A chain a, tandem duplicate 1): implicated via orthology, IEA based on F13A1 (Hsa)
- f13a1b (coagulation factor XIII A chain b): implicated via orthology, IEA based on F13A1 (Hsa)
- f2 (coagulation factor II, thrombin): implicated via orthology, IEA based on F2 (Hsa)
- habp2 (hyaluronan binding protein 2): implicated via orthology, IEA based on HABP2 (Hsa)
- mthfr (methylenetetrahydrofolate reductase (NAD(P)H)): implicated via orthology, IEA based on MTHFR (Hsa)
